Compound: PD092893
Species: Homo sapiens
Database: Probes & Drugs

Targets (4):
- HTR7 (5-hydroxytryptamine receptor 7): cellular pActivity 6.88
- DRD2 (dopamine receptor D2): biochemical pActivity 6.54
- HTR2A (5-hydroxytryptamine receptor 2A): biochemical pActivity 6.71
- HTR1A (5-hydroxytryptamine receptor 1A): biochemical pActivity 7.53; cellular pActivity 7.54
